U7 snRNA binding (GO:0071209)
Mus musculus, miEAA, GO Annotations indirect mature

microRNAs (12):
mmu-miR-5125, mmu-miR-505-5p, mmu-miR-3064-5p, mmu-miR-3071-5p, mmu-miR-1198-3p, mmu-miR-1896, mmu-miR-3470a, mmu-miR-1895, mmu-miR-129-5p, mmu-miR-692, mmu-miR-3087-3p, mmu-miR-3085-3p
